axonemal microtubule
Rattus norvegicus, Gene Ontology annotations

A microtubule in the axoneme of a eukaryotic cilium or flagellum; an axoneme contains nine modified doublet microtubules, which may or may not surround a pair of single microtubules.

Identifier: GO:0005879
Parent terms: is a cytoplasmic microtubule; part of axoneme
Child terms with annotated genes: A axonemal microtubule (47)
Aspect: cellular component
Evidence codes: IBA biological aspect of ancestor; IDA direct assay; IEA electronic annotation; ISO sequence orthology; ISS sequence or structural similarity

Genes annotated directly (18):
- Arfgef2 (ARF guanine nucleotide exchange factor 2): located in, IDA PMID:15198677
- Cep162 (centrosomal protein 162): is active in, IBA | located in, ISS; IEA; ISO
- Cfap107 (cilia and flagella associated protein 107): is active in, IBA | located in, ISO
- Cfap20 (cilia and flagella associated protein 20): is active in, IBA | located in, ISS; ISO
- Efhb (EF hand domain family, member B): is active in, IBA | located in, IEA; ISO
- Efhc2 (EF-hand domain containing 2): is active in, IBA | located in, IEA; ISO
- Enkur (enkurin, TRPC channel interacting protein): is active in, IBA | located in, ISO
- Ift70a1 (intraflagellar transport 70A1): located in, IEA
- Ift70a2 (intraflagellar transport 70A2): is active in, IBA
- Ift70b (intraflagellar transport 70B): is active in, IBA
- Nme7 (NME/NM23 family member 7): is active in, IBA | located in, ISS; IEA; ISO
- Rpgrip1l (Rpgrip1-like): located in, IDA PMID:17558407
- Saxo2 (stabilizer of axonemal microtubules 2): is active in, IBA
- Saxol1 (stabilizer of axonemal microtubules like 1): is active in, IBA | located in, ISS
- Spaca9 (sperm acrosome associated 9): located in, ISS; ISO
- Spag8 (sperm associated antigen 8): is active in, IBA | located in, ISO
- Tekt1 (tektin 1): located in, ISS; ISO
- Tekt4 (tektin 4): located in, ISS; ISO

Genes annotated directly: located in, ISO (15):
Cfap144, Cfap210, Cfap45, Cfap52, Cfap53, Cfap77, Cfap95, Efhc1, Saxo1, Tuba1a, Tubb3, Tubb4a, Tubb4b, Tubb5, Tubb6

Genes annotated directly: located in, IEA; ISO (10):
Cfap141, Pacrg, Cimip2b, Kif9, Pierce2, Cimip2c, Cfap276, Pierce1, Cfap161, Cfap126

Genes annotated directly: located in, ISS; IEA; ISO (4):
- Mns1 (meiosis-specific nuclear structural 1)
- Ribc2 (RIB43A domain with coiled-coils 2)
- Tekt2 (tektin 2)
- Tekt3 (tektin 3)

Further genes annotated to more specific terms (17):
Cfap206 Cfap68 Cfap90 Cimip2a Dusp21 Efcab6 Ribc1 Saxo4 Spmip10 Spmip11 Spmip5 Spmip6 Spmip8 Spmip9 Tekt5 Tektip1 Tektl1
